Organism: Homo sapiens
Source: Enrichr library Epigenomics Roadmap HM ChIP-seq
Set type: genes marked by a histone modification in a cell type, from ChIP-seq
Resource: http://www.roadmapepigenomics.org/

Genes (1659):
ALOX5, MCAM, PLD5, MMP17, SLC35F2, SOWAHD, DACH1, ADAMTSL3, PCSK9, MAN1A1, RARG, LILRA4, TRIM58, MFAP3L, SGPP1, RALYL, AMPH, SCARF1, ALOX12, MYLK4, ENHO, FBXO25, GRM6, LHFPL4, TRPC5,
SNAI3, VWA1, SLC4A4, DAB2, EPHA3, SCRT2, NKAIN2, FMN2, PHF19, PKDCC, TMTC2, NEK5, DEXI, CCDC39, GAS2, SDK1, PAOX, EVC2, OGDHL, LILRA3, TSPAN5, TCFL5, PTPRM, KRT85, DTNB,
MKLN1, RAI2, USH1C, SH2D5, TEAD3, GPR63, MMP24, NOP14, UNC45B, ARL10, GPX6, PDZRN3, MLF1, MOXD1, IFT57, ETS2, STRBP, TOMM20L, TGFBR2, CD59, CLDN1, REEP1, CXCL1, NOD1, ITGAV,
SLC16A12, RAMP3, EBF3, ANXA2, TGFB1, SACK1B, CHN2, CCKAR, WDR91, PYY3, GLDC, COCH, CSRP1, TPD52L1, LRRN4, PRDM2, JAM2, CHGA, MXI1, ARHGAP26, ITSN2, INSM2, STX2, GREM2, SLC22A17,
ADAM22, SLAMF9, MAP3K8, TPBG, CCDC126, GPR155, MEAF6, SYTL2, C2CD2L, CRTAP, CDR2, ATP1B2, CDKN1B, TTLL11, SIGMAR1, LPP, LAYN, HCRTR2, CLDN5, ANKS1B, NALCN, MICOS10-NBL1, PNMA1, FBLN5, MC5R,
SORBS1, KHK, SLC10A7, SIAH2, GPRC5A, LILRA2, NEO1, NKAIN3, IFNA1, TRH, CHSY3, CC2D1A, SMTNL2, SULF2, LIF, VAT1L, UNCX, ARHGAP6, STXBP1, MKX, MFSD2B, LMF1, CHST8, ACER2, LIPA,
POLB, IDH2, TXNIP, MTNR1A, PDE8B, ARMC3, GABRA4, HERC6, HS6ST3, CA7, GGH, CNTNAP4, LOXL1, IL12A, IFNA6, PRLR, FBXO32, SETBP1, CDH3, ADCY6, AJUBA, UMODL1, A4GALT, FSTL3, BIRC3,
RHPN1, MYB, DPP7, QDPR, FBXO41, NDFIP1, SNX18, MMP25, FXYD5, TIFA, TTC7B, SLC38A8, GCM2, VPS37B, HCN1, LYN, TNIK, TUBA8, BIK, MBOAT1, PPM1F, PROK1, PRR16, SNCA, SEMA3C,
COL6A5, MIR299, SLC25A24, CMBL, NIPSNAP3A, SEMA4F, NOS1AP, INSRR, DNAH11, RAB40AL, FAM3D, SULT4A1, SKOR1, IL15, MIR208A, WDR72, ST6GALNAC5, MIR147B, IFNA13, GRIN3B, PLAC9, MYF6, EMILIN3, MYOCD, EDIL3,
IGFBP1, GABRG2, GNAO1, RARB, GKAP1, DYM, EML1, EFNB3, AMDHD1, NMUR1, PON1, TMEM38A, NIT2, QSOX1, IL17RA, DGAT2, WNT2B, APPL1, SGK3, BCR, RAPGEF4, SLC7A14, CNNM4, WDR36, ANKRD29,
EFNB1, MYOF, KRT77, EHD1, TRAF5, SLC24A3, ZBTB42, PYY, PROC, KITLG, B3GNT5, CABP7, AJAP1, FERMT1, SH2D4A, CPSF4L, ACTN2, MPP2, IL17D, RASL10A, TMEM139, PAG1, CYP2U1, GNPDA2, TMCO4,
ACADL, PPP1R3C, SUSD3, BCL2L10, ALK, SLC15A1, NFKB1, LRRC38, PTPRR, INPP1, ARNT2, SNX22, DCBLD1, TAT, RASD1, GRHL2, HSPB1, RHOBTB3, PGM2, MPP3, CR1L, GPR26, CHRD, RSPH1, SLIT2,
MAPRE3, MRGPRE, GNG10, ATOH7, ME3, CHRFAM7A, DNAH8, FRG2B, TRIM47, TMEM26, NEIL1, CALCR, ABCD3, OSBPL6, HAAO, ATP2A3, MBNL3, SYPL1, PDE2A, DPF1, DPYSL3, ADAMTSL4, SMAD9, ST3GAL5, HRK,
LRRC3, DEFB126, FETUB, SH3GL3, PERP, NIPSNAP3B, NCS1, CST6, THRB, SLC6A15, JMJD7, PLLP, MYO5B, GRID2, LRRC4, ABCB9, VASH1, NBEA, LILRA1, FGF4, NAB1, FAIM2, TRAF3, TBX22, NPPB,
EDEM1, GLTP, CLDN3, ABLIM3, ZNF324B, GBX2, GNMT, PRDM7, ACSS2, TTC21A, WNT5B, NEUROG2, SERPINE2, SH3RF1, CADPS2, MCF2L, TRPC4, DRAM1, PPM1N, SIGIRR, HS3ST3A1, ANKRD13A, LMLN, FBXL16, ADAM12,
TRIM25, TMEM200B, GPRC5C, SH2B3, SLC1A1, KCTD11, FRAT1, TNFRSF10C, TMOD2, FYTTD1, UAP1, FAS, PRDX2, LPIN1, PIK3CD, ATRNL1, HEY2, GABRB1, CLIP4, HS6ST1, GPR12, DCHS1, MGAT5B, DMRTC2, C1R,
MIR380, PTGER2, DLEU7, TNFAIP3, SFN, GEM, ALDH3A1, ASPH, TBX10, PARD3, XKR7, CCDC13, SLC48A1, NODAL, ARRDC1, PLA2G15, SHMT2, OAS3, SYT10, FREM3, KCNC4, ASPHD2, INHBA, VAMP5, HSPA4L,
IQCB1, LRRC3B, VSIG10L, FRMD3, GAS6, SLC5A8, SESTD1, GIMAP5, GRK4, CADM2, SOX8, DNMBP, CORIN, DUSP2, TRIM54, KREMEN1, EN2, TMEM220, STOX2, IFNA5, CTNNA2, COL6A2, RAB11FIP5, RIBC2, DBNDD2,
BAIAP2, FBLN2, CNKSR2, CLTB, FLRT2, PLA2G4B, PTGDR, ADAM19, SPATA31F1, TTC7A, TBC1D8, KRABD3, ESRP1, DLGAP1, LYPD6, PPL, ABCA1, BPIFB6, CPLX3, EPAS1, AP1M2, AKR7L, IRAK3, WIPI1, ZNF704,
NRK, COL25A1, ITPR2, TUBB4A, PKIA, SLC25A33, GLUD1, SH3BP2, GALNT14, OPA1, NR0B1, SLC6A11, RNF130, PLD1, ISCA1, ATP11A, CNNM3, PCSK1, ACTA2, FAM184B, NACAD, RILPL2, KLF11, PLAU, ETHE1,
MEF2B, MIR208B, GAB2, SLC47A2, PXK, QTMAN, ALDH1A3, IGFBP4, ZNF536, LYNX1-SLURP2, FGF9, GLUD2, CRB3, PID1, PLEKHF1, CLSTN3, GBGT1, SPHK1, LYNX1, ADORA2B, GPR161, TPPP3, IGSF3, MIR155HG, KANK1,
LILRB1, SGSM1, DACH2, RNF149, NCAM2, ATP6V0A4, EGLN1, ZNF324, KCNQ1, BRS3, RASD2, PDE4B, PRKAR2B, S1PR5, IFNA7, TMEM45B, FEZF1, SLC43A1, SLC47A1, FAM174B, HCRTR1, HBEGF, STBD1, WFDC1, PRKG1,
EDN3, ZNF287, TMC6, SMAD6, GAS1, ZNF777, ERN1, EPB41, AIRE, TSPAN3, TEAD4, SNTA1, ABCB4, SHQ1, PGF, CDCP1, FAM135B, ILDR1, MIR802, ACOT12, NXNL2, RBP1, IFIH1, FIGLA, IFNA10,
LCLAT1, TAF4B, NMS, TTC29, LAMA3, AGPAT2, VTCN1, JMJD7-PLA2G4B, SEC14L2, ABCD2, BARHL1, CDKL1, F2RL1, GRIK1, TLL1, NPL, SLC6A2, PBX4, SDF2L1, GAL3ST4, HS3ST1, VSNL1, TMEM108, NT5DC3, ANKMY1,
EGR2, PFN4, CMTM4, ZDHHC2, TBC1D8B, GDF1, LDLRAP1, SLC35F3, GNG7, RAB42, RBM24, PMP22, KBTBD8, STK17B, XYLT1, GLS2, CACNA2D1, MTA2, TGM2, FFAR2, MATN3, RGS7BP, LAMP5, KCNK5, WNT10A,
HRC, SLC27A6, LRRK2, SOBP, HCFC2, GDPD5, SCN8A, LRRC56, CHST11, CHRNA7, AKR7A3, CDH7, CD1D, SHC4, METAP1D, FNDC8, B4GALNT3, CERS1, VWC2L, UBASH3B, DCAF12L1, EPB41L4B, LGMN, COL9A2, SLCO4C1,
TNFRSF11A, NYAP2, HHIP, IRF8, GMDS, ZYG11A, PCDH10, TJP1, GRIN1, IL12RB2, LINGO3, POU3F2, VPS16, MAP7D2, SLC9A5, GPX5, FBXO39, REL, RARRES1, OSBPL3, IFNA8, EMILIN2, PRDM14, PCDH1, EMP2,
CSPG4, TTLL13, CNTN5, STX1B, MTUS1, SLC7A6, CACNG4, PTPRU, FAM162B, AKR7A2, CCDC8, GLRB, DPY19L2P1, STK25, EOMES, LPAR3, SCN9A, PRELID2, SNED1, HS3ST3B1, PCSK2, ATP6V0E2, P2RX5, ISM2, FOLR3,
ANKDD1A, ITGA6, PTCH1, ANTXRL, SLCO4A1, SGK1, RNF150, MAB21L2, CYFIP2, PPP1R3G, STOML1, KCTD8, ARRB1, HS3ST4, IL1RAPL1, ZFYVE9, OCLN, TSPAN2, PRRT1, VWDE, CISD3, CFTR, F2R, B3GNT4, RGSL1,
LHCGR, NPB, ISL2, TBX15, LRRC25, TTC39A, DUSP5, SH3BGRL2, PVT1, RNASE13, EAF2, CXCL2, RTBDN, C8orf44-SGK3, KCNJ3, ERRFI1, DSC3, DUSP14, TRNP1, LANCL3, PCDH7, KRT76, PLCXD2, EPB41L2, PDE3A,
CD70, REEP5, RGS14, CA2, LAMC3, ZCCHC3, CD8B, C1QC, LRRC8E, PARP16, RNF180, BNIP3, STAR, ZNF385B, RASSF6, CYTH4, PROS1, CACNA1G, RGS22, TMCC2, HOXB9, AMPD3, DDHD1, TMEM52, SH3GL2,
IGFBP2, CIITA, ROBO2, DHX40, VSTM2B, SPIRE1, SMPD2, GAA, LPGAT1, ROPN1L, ZC3H12A, APH1B, VEGFC, GRIA3, ASTN2, NKX2-6, COTL1, MAPK13, TMEM229A, SEC31B, MACROD1, CLSTN1, IL4R, MYBL1, BMP8A,
CALB1, APP, MYO15B, CNRIP1, PKHD1L1, PLBD1, XYLT2, NPY2R, SLC16A6, SDR16C5, TF, NBL1, EPHX1, ULK2, CYP7B1, SHISA9, NUDT19, CD109, ACTC1, NTN4, PAK3, GAS2L3, AK4, EPSTI1, JDP2,
NINJ2, GPX7, KIAA1549, CXCL3, GAB4, LGI3, GJA5, VIPR1, ATP8A2, GALNT12, LETM2, JMY, SMOX, NHLH2, NANP, MERTK, CABP1, KLHL25, KCNMB2, NRG1, TTC22, GCKR, IGSF11, PNMA2, GDAP1L1,
DOCK8, FLYWCH1, CPNE4, ROCK1, LIN7A, MAP3K15, ECT2L, ITGA2, LRRC1, STEAP2, AMIGO2, PPARG, APBB2, RNF39, SIK1, AK7, AGAP1, HMX3, CDH1, EFNA2, PARP12, CPEB1, SCOC, CD8B2, SLC31A2,
XPNPEP1, COL4A1, CHST9, SAMD14, KANK3, NPTXR, MYO1D, ITPR3, FAM131B, TMEM62, LRRC20, KLHL17, CDC42EP1, AHSP, GCH1, MAN1A2, EPS8L1, SLC46A3, FZD1, PPARGC1A, ADAM8, ATP1A3, VLDLR, KDR, LAMC2,
DENND1B, R3HDML, GFRA1, SFRP4, GMNC, CHRNB2, PPP1R13B, GPR135, IFNA4, B4GALNT2, PDGFC, RAB9A, LUZP2, SLC35E4, SHB, FANCE, CRCT1, PMEPA1, DOCK5, TACR3, LYPD4, TICAM1, MMP15, CLVS1, KCNIP1,
SRL, IL17C, ITPR1, SLC35F1, BMP8B, IFNA21, IFNA2, ETV4, DCAF12L2, LILRB2, PEX5L, SMOC2, ZFP30, TMEM130, MOB3B, IFNA17, GRP, ANXA4, CNOT6L, ADAMTS16, AQP11, NMNAT2, PTPRJ, GALNT11, EPHX4,
CACNA1H, CAMP, STC1, SLC7A2, CD83, ARFGAP3, TFAP2C, RAB3C, PPP3CC, CCDC68, SRPX, ZMYND11, TMEM170B, NDFIP2, RORA, SLC39A8, ARHGEF37, WDR54, MANSC1, NR3C2, DGKI, PCDHGB6, SCYL1, CHCHD6, NKRF,
KBTBD11, EPB41L3, FRMPD4, MYOC, SGMS2, SDC3, MDGA2, ST8SIA1, HPGD, CCL24, KCNK6, GJB2, PRRG4, PDK4, KLHL38, RELT, CARNS1, SCN4B, EPHA6, CYP1A2, PCDHAC2, CRY2, KCTD1, AK4P3, PELO,
CHPT1, ACTL6B, TSPAN33, FAM149A, ELMO1, CYS1, MRAS, TRPC6, STX1A, SPINK2, FRY, CAMKV, CD38, NT5C2, ACOT4, LRRC18, AGAP3, CDH15, SPO11, BCL6B, APBB1, ZNF365, PRR15, PDIK1L, APOF,
COQ2, TBC1D14, CACNA1C, NEK3, PDE10A, TAGLN2, CHD5, PRSS33, DUSP8, SMTNL1, SP8, SGIP1, PLCL1, GIPC3, ADD3, LBX1, SFRP5, RAB27B, CRYBB1, MRAP2, CR1, SLC16A10, RNASET2, ZMAT4, KCNB2,
DES, MAK, NTNG1, IFT56, MAT1A, SERPINB6, LCA5L, ARC, CYP4X1, NPFFR1, EPHA7, SLC10A6, NEFM, SLC5A9, ST8SIA2, STAC, KIF5A, ADAP1, KCNIP3, TMEM163, FAM110C, UPK1B, FOXF2, CNNM1, TMEM59L,
ATP8B1, FGFR3, PLA2G7, PROCR, ARHGAP24, TBC1D20, HABP4, SYK, GFAP, CPE, NMBR, LRIG3, UNC5D, TFPI2, ARSB, LIPG, USP18, B3GAT2, DOC2A, PEG10, PLSCR4, PNMA3, SCCPDH, MARCO, IL5,
MEIS1, RNF144B, ACSL4, GPC5, ICA1, SLC9A2, ARSI, TMSB15A, PARP8, TMEM154, GPM6A, SGCE, RASIP1, ARHGEF3, LBR, SLC16A3, IGFBP3, PODXL2, MFHAS1, GALP, KCNV1, MIR411, SLC2A4, RNF152, UCN,
MLXIP, SSH1, COBL, ADAM23, C1QTNF4, PARP14, SLC25A43, GRM2, TNFRSF1B, RAB40A, MAMLD1, SLC5A7, PTPDC1, CYP4V2, CCDC78, ANGPTL4, KRTAP5-7, CYFIP1, DAPK2, ZNF804A, TGM5, CDCA7L, NETO2, PRSS23, SERTAD4,
CD72, ABCA3, COL7A1, LRFN5, DGCR6L, KCNK12, KRT33A, RIMS1, PLD6, CHST2, HSPB2, KCNB1, SFMBT1, RAB40B, SLC16A11, SPON1, SAMD10, EFNA3, SNX14, ANXA2P2, D2HGDH, SLC67A1, CTNND2, LOX, PDYN,
KIAA0930, MATN4, MAP2, MC3R, MBNL2, ADRA1B, NDP, E2F2, MAMDC2, PRDM9, MAOB, EIF5A2, ARRDC2, RHOD, MAL, ESRP2, BEND6, TSC22D3, CYTH3, SPTBN1, FBP1, COL8A1, GPR37, LECT2, PDE3B,
SLC22A23, AHNAK, PCDH9, BORCS8-MEF2B, STAT5A, SMC1B, MRC2, STK10, SLC7A4, G0S2, TFAP2E, RASGEF1B, ALDH2, IL6R, MGAT4A, CST11, PARD3B, PDZD4, RCSD1, TSHZ2, DUSP26, PLEKHF2, PCSK5, GRIA4, ARAP2,
MITF, PLEC, LPAR1, FEZ2, PLEKHO1, PTGDS, TFAP2D, BCL3, CYB5R1, ICAM1, KRTAP5-10, GJC3, SPIB, KLHL14, SMYD3, AHCY, WNT2, PER2, SLIT1, HLTF, FLT1, DGKZ, COL16A1, PATE1, PRTG,
AKAP12, FBLN7, HERC3, CD3G, MIR210, CAMK1, FBLL1, CYP2A6, ANKRD44, ANXA3, ADAMTS15, PTCH2, WIPF1, TBC1D9B, CYP27A1, CACNA1D, CHCHD10, ITGB4, PER3, PRELP, CHST13, BEST2, HIP1, AQP3, SLC24A2,
DMKN, OXCT1, SORCS3, RNF222, CCDC3, SV2C, ACHE, COL12A1, PTPRZ1, S1PR1, SCN1B, KLHL35, MYLK, BTBD3, PPFIBP2, IL12B, KRTAP5-2, GNG12, FNBP1, RIPPLY2, CCDC38, TNFRSF10A, DGKK, TMEM235, ADCK2,
PPIL6, SSTR5, ZDHHC23, SEZ6L, FAM3B, MEOX2, PPM1K, PAX6, SLC36A2, ANO3, TIAM1, PRKCA, PHF20, PAPLN, RGS10, LHX9, BSND, LILRA6, PRKAR2A, IFNA16, FXYD7, GALNTL6, CKM, DDHD2, PACSIN1,
HENMT1, ADCY2, NLRP6, ZNF385A, ICA1L, CMYA5, FNIP2, HAGHL, MECOM, PRRX1, PAX4, MATN2, LRP4, AMFR, NFE2L3, SRGAP1, WFS1, DTNBP1, FGF22, COL22A1, MMD2, CAPN5, EPHB2, CYP2A7, CD47,
SYCE2, OCA2, RELL1, B4GALT1, ABCA5, FITM2, CCDC136, DIABLO, ITGA1, WTIP, GRIN2D, GFRA3, OVOL2, PLCG2, TMEM132A, LRRC34, KCNH8, FRG1, ADAMTS14, SEMA6C, THBS4, SORCS2, FOXP4, DGKE, TTBK2,
IKZF3, PKP2, MYO1E, PLCB1, XKRX, TTC9, HCST, STOX1, IRAK2, SEC14L5, TSPO, BARHL2, AEBP1, GSTO1, RASL12, INSM1, PHLDA2, TOX, SLC19A3, STEAP4, CRH, AKAP7, B2M, MIR193B, IFNA14,
SMO, HYMAI, ADAMTS7, TMEM98, CD302, CA13, ADCY1, INPP4B, MCHR1, DPYD, TIRAP, GYPC, KCNJ2, MASP1, ABHD12B, FGF19, PTGS2, SPTBN4, CAST, CWH43, ERBB4, DGCR6, CCDC85B, DHDH, GPR158,
FBN1, ALDH5A1, EVI5L, ANK3, NMU, IL20RA, JAKMIP1, RNF141, ZBTB8A, MFSD6, STK32C, OSMR, MIR1179, ME1, ZNF488, CDS1, LRRC8C, GAS7, TP53INP1, GAL, JAM3, ST8SIA6, CHRNA3, LILRB5, RARA,
NKX6-3, SMAGP, LRCH1, DMRT1, KHDRBS3, EPHA8, ANXA11, CHL1, FOXA3, NUCB2, PPM1E, CD300A, GAB3, ACSF2, DPY19L2P2, SPINT1, OPRK1, XYLB, BCL7A, CYP2R1, EDNRA, CPVL, TEKT2, MAGI3, FHL1,
CNNM2, TEKTL1, FAH, PACS2, ARL5C, PPM1M, PALM3, ZFHX4, C2CD4B, GDF10, KCNN1, CYP2A13, MTMR6, REM1, GNA14, ADPRH, ONECUT2, HIVEP3, ALOX15, ACOT6, FSCN1, EPS8, SNX30, FOS, KLHL32,
MTMR7, PLXNA2, ABCG2, ARSJ, RPS6KA2, SLC22A4, PLAUR, ZNF382, FOXI3, GORASP1, GNG2, MCFD2, ARHGAP33, CDH12, HOPX, IQUB, P2RY6, ADAP2, LDHC, FMO5, NIPAL4, KCNJ8, PCP4L1, ASXL1, PARP4,
MYT1, MANBA, CLIP2, EHD3, SPATA31F2P, ENTPD3, CHRDL1, NPR3, FOXE1, GRM3, DYDC1, ARHGEF17, ST8SIA4, DRC9, USP41P, PTX3, CNTN4, ACTL9, NEGR1, FRG2, PDXK, CA8, CDH18, GRIN3A, SRPK2,
MYO10, SPECC1, SHISA2, ELOVL4, CACNA2D2, TNFRSF10D, RAMP1, GXYLT1, AGPAT3, KIF26B, SMPDL3A, UNC93B1, IL15RA, URGCP, SYNPO2, FAM171A1, NPPC, MIR190B, CA3, KCNK18, NOL4, CDK15, KCNS1, LDHA, GLIPR2,
DKK1, ARHGEF26, GALR1, FAM20A, PAH, ABCA17P, PPM1H, LYSMD2, SEL1L3, BCAR3, GLT1D1, DPY19L2, S1PR3, JAG2, LAD1, CARTPT, AGTR1, FHOD3, GPD1L, PCDHAC1, OPRM1, NOTCH2, MLYCD, CDO1, FUT9,
CBLN2, ESYT3, GPR139, ABTB1, YPEL2, PRKCH, PRDM1, KCNC2, FRG2C, EGFL6, IGDCC4, TPH1, POPDC3, CD82, TSPAN7, BBS5, FAM171B, PSEN2, STXBP3, SYT17, FOXP2, SCT, DYDC2, ABCC4, SH3RF3,
LONRF2, SOWAHC, BIVM, CD177, MT3, PLXND1, ARHGAP8, ITGA3, SOWAHB, ATP10A, CLDN23, ECE1, CLVS2, FOLR2, TIMP4, PAQR8, GADL1, OSBPL10, HSF4, SYNE2, TBX21, VSTM4, DEFB135, RGL3, AFF2,
GALNT3, KLK13, MAL2, COL11A1, KCND2, SCUBE2, TNFRSF10B, FJX1, CITED1

Gene list: H3K27me3 iPS-20b
